Organism: Macaca mulatta
Source: Gene Ontology annotations
Aspect: biological process
Evidence codes: IEA electronic annotation

Genes annotated directly: involved in, IEA (7):
- ADAM10 (ADAM metallopeptidase domain 10)
- ARHGAP39 (Rho GTPase activating protein 39)
- DLG5 (discs large MAGUK scaffold protein 5)
- DVL1 (dishevelled segment polarity protein 1)
- ITGA3 (integrin subunit alpha 3)
- SPTBN2 (spectrin beta, non-erythrocytic 2)
- WASF2 (WASP family member 2)

Further genes annotated to more specific terms (65):
- ACTB (actin beta)
- ACTBL2 (actin beta like 2)
- ACTE1 (actin epsilon 1)
- ACTG1 (actin gamma 1)
- ACTL8 (actin like 8)
- C1QL2 (complement C1q like 2)
- C1QL3 (complement C1q like 3)
- CADM1 (cell adhesion molecule 1)
- CDC42 (cell division cycle 42)
- CDH2 (cadherin 2)
- CHRNA7 (cholinergic receptor nicotinic alpha 7 subunit)
- CHRNB1 (cholinergic receptor nicotinic beta 1 subunit)
- CNKSR2 (connector enhancer of kinase suppressor of Ras 2)
- CNTNAP1 (contactin associated protein 1)
- CRK (CRK proto-oncogene, adaptor protein)
- CSMD2 (CUB and Sushi multiple domains 2)
- CTNND2 (catenin delta 2)
- DBN1 (drebrin 1)
- DLG1 (discs large MAGUK scaffold protein 1)
- DLG2 (discs large MAGUK scaffold protein 2)
- DLG3 (discs large MAGUK scaffold protein 3)
- DLG4 (discs large MAGUK scaffold protein 4)
- DOCK10 (dedicator of cytokinesis 10)
- EPHB1 (EPH receptor B1)
- EPHB3 (EPH receptor B3)
- GPHN (gephyrin)
- INA (internexin neuronal intermediate filament protein alpha)
- INSYN1 (inhibitory synaptic factor 1)
- LGMN (legumain)
- LHFPL4 (LHFPL tetraspan subfamily member 4)
- LOC700393 (POTE ankyrin domain family member G)
- LOC705671 (actin, cytoplasmic 1)
- LRP4 (LDL receptor related protein 4)
- LRRC4 (leucine rich repeat containing 4)
- MUSK (muscle associated receptor tyrosine kinase)
- MYH10 (myosin heavy chain 10)
- MYO9A (myosin IXA)
- NEFH (neurofilament heavy chain)
- NEFL (neurofilament light chain)
- NLGN1 (neuroligin 1)
- NLGN2 (neuroligin 2)
- NLGN3 (neuroligin 3)
- NRXN1 (neurexin 1)
- NRXN2 (neurexin 2)
- NRXN3 (neurexin 3)
- NTNG2 (netrin G2)
- PICK1 (protein interacting with PRKCA 1)
- PRICKLE1 (prickle planar cell polarity protein 1)
- RAC3 (Rac family small GTPase 3)
- RAPSN (receptor associated protein of the synapse)
- RELN (reelin)
- SH3GL2 (SH3 domain containing GRB2 like 2, endophilin A1)
- SHANK1 (SH3 and multiple ankyrin repeat domains 1)
- SHANK3 (SH3 and multiple ankyrin repeat domains 3)
- SHISA7 (shisa family member 7)
- SRCIN1 (SRC kinase signaling inhibitor 1)
- SYNGAP1 (synaptic Ras GTPase activating protein 1)
- TANC2 (tetratricopeptide repeat, ankyrin repeat and coiled-coil containing 2)
- TMEM108 (transmembrane protein 108)
- TREM2 (triggering receptor expressed on myeloid cells 2)
- UBE2D4 (ubiquitin conjugating enzyme E2 D4)
- WASL (WASP like actin nucleation promoting factor)
- WNT7A (Wnt family member 7A)
- ZDHHC12 (zinc finger DHHC-type palmitoyltransferase 12)
- ZNF365 (zinc finger protein 365)

GO term: postsynapse organization
A process that is carried out at the cellular level which results in the assembly, arrangement of constituent parts, or disassembly of a postsynapse.
Identifier: GO:0099173
Synonyms: postsynapse development; postsynapse organisation
Parent terms: is a cellular component organization; part of synapse organization
Child terms with annotated genes: postsynaptic membrane organization (15); dendritic spine organization (15); postsynapse assembly (16); postsynaptic specialization organization (27); postsynaptic cytoskeleton organization (17)
